SOX12 (Homo sapiens): relations recorded in curated interaction databases

SOX12 interacts with ELAVL1 (BioGRID) [PMID 33340249]; GYG1 (BioGRID) [PMID 35271311]; GYS1 (BioGRID) [PMID 35271311]; MAX (BIND) [PMID 12808131]; MTR (BioGRID) [PMID 33961781]; MYC (BIND) [PMID 12808131]; POLD2 (IntAct/BioGRID) [PMID 21988832]; SMAD4 (IntAct/BioGRID) [PMID 21988832]; SRM (IntAct/BioGRID) [PMID 21988832]; SRSF1 (IntAct) [PMID 19116412]; ZRANB1 (BioGRID) [PMID 35944360].